GO term: positive regulation of axonogenesis
Species: Sus scrofa
Database: Gene Ontology annotations
Description: Any process that activates or increases the frequency, rate or extent of axonogenesis.
Identifier: GO:0050772
Synonyms: up regulation of axonogenesis; up-regulation of axonogenesis; upregulation of axonogenesis
Parent terms: is a positive regulation of cell projection organization; is a positive regulation of neurogenesis; is a regulation of axonogenesis
Regulates: positively regulates axonogenesis
Child terms with annotated genes: positive regulation of axon extension (15); positive regulation of collateral sprouting (2)
Aspect: biological process
Evidence codes: IBA biological aspect of ancestor; IEA electronic annotation

Genes annotated directly: involved in, IBA (8):
CHODL, MAP6, METRN, PLXNB1, PLXNB2, PLXNB3, PLXNC1, PLXND1

Genes annotated directly: involved in, IEA (4):
ROBO1 SEMA4D SHOX2 SLITRK1

Further genes annotated to more specific terms (16):
TWF2, JUP, VIM, EFNA5, POU4F2, NTN1, CDH2, DSCAM, MAP3K13, ISLR, VEGFA, NRP1, ZFYVE27, GOLGA4, ISLR2, SEMA7A
